Organism: Homo sapiens
Source: Harmonizome dataset COMPARTMENTS Curated Protein Localization Evidence Scores 2025
Set type: cellular component
Association: protein-cellular component associations by integrating evidence from manual literature curation
Measurement: association by literature curation

Genes (286):
FAM161B KATNAL2 KIF14 KLHL22 KLHL21 SCTR CCT2 CEP295 NPPC KIF11 KATNAL1 FAM161A SRPRB CFAP20 TCP1 TTL TUBB4B TUBB4A NME7 ENKD1 SERP1 DLG1 BOD1 ARHGEF2 CLTC
EFHB SAXO1 TRIM63 KATNB1 CUL3 TCP11L1 CDK5RAP2 MAP9 REEP2 CIMIP2B DNM2 DNM1L NDRG1 PARP4 RADIL MTCL2 NUMA1 HAUS2 MID2 CCT6A TMEM214 SHTN1 MTA1 CSNK1D SIRT2
CCT8 HAUS1 SNPH HAUS5 HAUS4 HAUS7 HAUS6 HAUS3 MNS1 BIRC5 KNSTRN CCT3 CCT7 CCT4 MACF1 MTCL1 MAP2K2 FAM110A CFAP53 SPAG5 SPAG8 ZNF804A TUBG2 CEP57 CCT5
EML3 EML1 EML4 TUBB6 TUBB3 LRPPRC MPG CENPE POLG2 SELENOS SEPTIN9 SPACA9 DCXR RIBC2 CFAP126 CFAP77 TUBA1A GRAMD2B NCKAP5L CAMSAP1 CEP162 TUBGCP3 MAP6 SPEF1 KNTC1
DCTN1 DYNC2H1 ARL3 TUBA1B CFAP210 CIMAP1D CIMIP2C BEX4 CFAP144 DRC4 CALM1 CALM3 CALM2 MAP10 CFAP161 MATCAP1 MARK4 CLMP ZW10 SKA2 SKA3 SKA1 DYNC1I2 PACRG MAP3K11
CDK1 HID1 HDAC6 CFAP52 IQGAP1 IQGAP2 KIF9 CYP2A6 CCDC66 HNRNPU GTSE1 BCL10 CCSAP CCDC57 CFAP45 TUBB2A TUBB2B EFHC1 EFHC2 TUBA4A ENKUR CAPN6 TEKT4 TEKT2 TEKT3
TEKT1 DST RMDN1 RMDN3 RMDN2 TPT1 TRIM54 TRIM55 TBCE ARHGAP18 AKNA TUBGCP2 DPP9 FSD1 RAB3D SAA2 ASPM RNF103-CHMP3 SPRY2 CASP1 CLIP2 CHMP1B RNF4 CAMSAP2 DYNLT1
CLASP1 CHMP1A TBCC MAP4 FGF13 PRC1 BCAS3 CRHBP SARM1 SVIL FHDC1 MEFV ARL6 CDK2AP2 PYCARD CHMP4C CHMP4B TTLL1 ZWILCH ARFGEF2 CHMP2A CHMP5 MAP1S CHMP2B KIF4A
CHMP7 TBCD CHMP6 MAP6D1 KIF21A FBXW11 METAP1 TUBA4B KIF6 KIF7 KIF21B TUBB DNM1 TUBA8 DYNC1LI1 KIF5A KIFC2 KIF3A DNM3 TUBA1C TOGARAM2 MAP1B TUBB8B IFT70A KIFC1
KIF13B KIF13A KIF5B KIF5C KIF3C KIF3B TOGARAM1 DCDC2C DCDC2B KIF16B IFT70B HAUS8 TUBG1 SAXO2 CLASP2 KIF1C KIF1B KIF1A DCDC2 KIF19 KIF12 KIF17 TUBB8 KIF2C KIF25
KIF20A KIF20B MX1 MX2 TUBD1 KIF22 KIF23 KIF27 KIF24 MED12 DYNC1H1 KIF15 DISC1 TBCB TUBA3C TUBA3E TUBA3D KIF2B CLIP3 CLIP1 CLIP4 AURKC PAFAH1B1 TUBE1 TUBAL3
KIF18B SYBU KIF18A NCKAP5 REEP4 MAPRE1 MAPRE3 MAPRE2 REEP3 REEP1 AURKB

Set: Microtubule
Any of the long, generally straight, hollow tubes of internal diameter 12-15 nm and external diameter 24 nm found in a wide variety of eukaryotic cells; each consists (usually) of 13 protofilaments of polymeric tubulin, staggered in such a manner that the tubulin monomers are arranged in a helical pattern on the microtubular surface, and with the alpha/beta axes of the tubulin subunits parallel to the long axis of the tubule; exist in equilibrium with pool of tubulin monomers and can be rapidly assembled or disassembled in response to physiological stimuli; concerned with force generation, e.g. in the spindle. (Gene Ontology, GO_0005874)
Link: http://amigo.geneontology.org/amigo/term/GO:0005874
